Disease: CONGENITAL SMOOTH MUSCLE HAMARTOMA, WITH OR WITHOUT HEMIHYPERTROPHY
Species: Homo sapiens
Database: Rat Genome Database disease ontology annotations
Description: This disease is a benign skin lesion that presents as an indurated, slightly pigmented or flesh-colored plaque with perifollicular papules or coarse hair. Histopathologically, there is excessive proliferation of ectopic smooth muscle within the dermis. Rarely, CSMH is associated with hemihypertrophy.
Identifier: DOID:9006720
Synonyms: CONGENITAL SMOOTH MUSCLE HAMARTOMA, SOMATIC, MOSAIC; CSMH
Parent terms: is a smooth muscle hamartoma
Evidence codes: IAGP association of genotype and phenotype

Genes annotated directly (1):
- ACTB (actin beta): IAGP from ClinVar; IAGP from OMIM; IAGP from ClinVar PMID:25741868; 1 more
